laminated body
Homo sapiens, Harmonizome dataset COMPARTMENTS Text-mining Protein Localization Evidence Scores

Inclusion body characterized by regularly spaced sheets of tubules arranged in a whorl pattern resembling a fingerprint. Laminated bodies have been observed in neurons of the lateral geniculate nucleus. (Gene Ontology, GO_1990011)

Set type: cellular component
Association: protein-cellular component associations from automated text-mining of biomedical literature
Measurement: association by text-mining

Genes (75):
- DCLK3 (doublecortin like kinase 3)
- CDC14A (cell division cycle 14A)
- FBXW7 (F-box and WD repeat domain containing 7)
- KEL (Kell metallo-endopeptidase (Kell blood group))
- CDC34 (cell division cycle 34, ubiquitin conjugating enzyme)
- HAND1 (heart and neural crest derivatives expressed 1)
- BRSK2 (BR serine/threonine kinase 2)
- PPP3R1 (protein phosphatase 3 regulatory subunit B, alpha)
- CDC14B (cell division cycle 14B)
- CLTB (clathrin light chain B)
- GREM2 (gremlin 2, DAN family BMP antagonist)
- CDK1 (cyclin dependent kinase 1)
- SELPLG (selectin P ligand)
- CDC20 (cell division cycle 20)
- NIM1K (NIM1 serine/threonine protein kinase)
- CDC6 (cell division cycle 6)
- RIC3 (RIC3 acetylcholine receptor chaperone)
- BEST1 (bestrophin 1)
- GSTZ1 (glutathione S-transferase zeta 1)
- PDXP (pyridoxal phosphatase)
- BCO1 (beta-carotene oxygenase 1)
- HERC2 (HECT and RLD domain containing E3 ubiquitin protein ligase 2)
- POMGNT1 (protein O-linked mannose N-acetylglucosaminyltransferase 1 (beta 1,2-))
- GPR15 (G protein-coupled receptor 15)
- PIM1 (Pim-1 proto-oncogene, serine/threonine kinase)
- UBE2H (ubiquitin conjugating enzyme E2 H)
- ATR (ATR checkpoint kinase)
- REM1 (RRAD and GEM like GTPase 1)
- CFL2 (cofilin 2)
- C19orf48P (chromosome 19 open reading frame 48, pseudogene)
- PLK1 (polo like kinase 1)
- IGBP1 (immunoglobulin binding protein 1)
- FLI1 (Fli-1 proto-oncogene, ETS transcription factor)
- CAPN1 (calpain 1)
- MCM5 (minichromosome maintenance complex component 5)
- S100G (S100 calcium binding protein G)
- NRL (neural retina leucine zipper)
- OXT (oxytocin/neurophysin I prepropeptide)
- TCN2 (transcobalamin 2)
- C1R (complement C1r)
- LRBA (LPS responsive beige-like anchor protein)
- BCL3 (BCL3 transcription coactivator)
- FGR (FGR proto-oncogene, Src family tyrosine kinase)
- DBF4 (DBF4-CDC7 kinase regulatory subunit)
- SEPTIN5 (septin 5)
- MOGS (mannosyl-oligosaccharide glucosidase)
- CP (ceruloplasmin)
- HAVCR1 (hepatitis A virus cellular receptor 1)
- POMC (proopiomelanocortin)
- WEE1 (WEE1 G2 checkpoint kinase)
- LOX (lysyl oxidase)
- RANBP1 (RAN binding protein 1)
- CHKA (choline kinase alpha)
- F2 (coagulation factor II, thrombin)
- PTPA (protein phosphatase 2 phosphatase activator)
- LYZ (lysozyme)
- TRIM37 (tripartite motif containing 37)
- LIG3 (DNA ligase 3)
- CDT1 (chromatin licensing and DNA replication factor 1)
- DYRK1A (dual specificity tyrosine phosphorylation regulated kinase 1A)
- PPT1 (palmitoyl-protein thioesterase 1)
- NME1-NME2 (NME1-NME2 readthrough)
- HK2 (hexokinase 2)
- CD1D (CD1d molecule)
- ITGA2 (integrin subunit alpha 2)
- ALB (albumin)
- SPTA1 (spectrin alpha, erythrocytic 1)
- ESPL1 (extra spindle pole bodies like 1, separase)
- FXN (frataxin)
- GGT2P (gamma-glutamyltransferase 2, pseudogene)
- AKAP13 (A-kinase anchoring protein 13)
- HEXA (hexosaminidase subunit alpha)
- ABCC2 (ATP binding cassette subfamily C member 2)
- MMUT (methylmalonyl-CoA mutase)
- PIK3C2A (phosphatidylinositol-4-phosphate 3-kinase catalytic subunit type 2 alpha)
